GPR148 (Homo sapiens): relations recorded in curated interaction databases

GPR148 interacts with A2ML1 (BioGRID) [PMID 33961781]; EXOC3L2 (IntAct/BioGRID) [PMID 32296183].